# CAMTA1 (calmodulin binding transcription activator 1)

Organism: Homo sapiens
Source: TransmiR v3, ChIP-seq

Level 1: binding at a predicted promoter (1):
hsa-mir-12136

Level 2: binding at a promoter supported by high-throughput data (1):
hsa-mir-4485
